Gene list: epithelium
Species: Danio rerio
Database: FishEnrichr library Anatomy GeneRIF
Set type: genes linked to the term through PubMed papers that mention both

Genes (17):
- dld (deltaD)
- dlx3b (distal-less homeobox 3b)
- dlx4b (distal-less homeobox 4b)
- eda (ectodysplasin A)
- edar (ectodysplasin A receptor)
- eve1 (even-skipped-like1)
- fgfr2 (fibroblast growth factor receptor 2)
- foxi1 (forkhead box i1)
- foxi2 (forkhead box I2)
- foxi3a (forkhead box I3a)
- foxi3b (forkhead box I3b)
- lye (lymphocyte antigen-6, epidermis)
- myo5b (myosin VB)
- notch1a (notch receptor 1a)
- tfap2a (transcription factor AP-2 alpha)
- tfap2c (transcription factor AP-2 gamma (activating enhancer binding protein 2 gamma))
- vegfaa (vascular endothelial growth factor Aa)
